# CUGGCUA

Organism: Homo sapiens
Source: miEAA, miRBase Seed family mature

microRNAs (2):
hsa-miR-664a-5p hsa-miR-4794
